Organism: Bos taurus
Source: Gene Ontology annotations
Aspect: biological process
Evidence codes: IBA biological aspect of ancestor; IEA electronic annotation; ISS sequence or structural similarity

Genes annotated directly (4):
- USPL1 (ubiquitin specific peptidase like 1): involved in, IEA; IBA
- VRK1 (VRK serine/threonine kinase 1): involved in, ISS
- WRAP53 (WD repeat containing antisense to TP53): involved in, IBA; IEA; ISS
- ZPR1 (ZPR1 zinc finger): involved in, ISS

GO term: Cajal body organization
A process that is carried out at the cellular level which results in the assembly, arrangement of constituent parts, or disassembly of Cajal bodies, nuclear bodies that appear ultrastructurally as a tangle of coiled, electron-dense threads roughly 0.5 micrometers in diameter and are enriched in ribonucleoproteins, and certain general RNA polymerase II transcription factors.
Identifier: GO:0030576
Synonyms: Cajal body organisation
Parent terms: is a nuclear body organization
